Organism: Homo sapiens
Source: Harmonizome dataset DepMap CRISPR Gene Dependency
Set type: cell line
Association: gene-cell line associations by sensitivity of cell line to gene knockdown
Measurement: relative cell proliferation

Genes (1237):
INPP4B, SHISAL2B, PMP22, TST, PLPBP, PUS7, ETFA, SETD9, SLC25A13, PLCD4, FGF5, TNNT1, DNAJC1, RRP1B, NEIL1, KLHL4, TCIM, POLK, GIPR, FGFBP1, PHYHIPL, CRH, CAPN3, ARL13B, MB,
FAM76B, ALDOB, GRM3, RAVER1, HSPB3, KLK1, PNKD, ADGRG1, EPB41L1, PSPN, FOXRED2, SNX10, ISOC1, FLNB, IBTK, ADAMTS10, NOAZFP, EML2, TBC1D23, SCUBE3, TULP1, HSPA4, BCKDHB, SH3BGRL, HDIP1,
GZMB, LDAF1, MPC2, EVI5L, SPRY4, TMEM106A, NSD2, TRMT10B, RGCC, CC2D2A, SERPINB10, ST8SIA5, SALL2, ADGRA3, IGFBP3, SLC6A12, PRRG4, STYXL2, IGFBP7, NIPSNAP1, MAST4, OAZ2, RABAC1, TMEM184B, CCDC71L,
MAP1LC3A, HCST, PAQR3, KIF26B, DLGAP4, FGR, INKA1, ZSWIM7, CCSAP, PINK1, EPB42, CRHR2, VCPKMT, HOXA11, SRPX, TRAPPC6A, ATM, LMF1, ETFB, THBS4, IL2RB, DMRT1, TP53AIP1, CACNG4, CTSF,
CEP41, ZDHHC22, ADAMTS1, CXCL13, LMTK2, MAP4K1, ABHD16A, TRPC1, HPSE, SPAG8, HNMT, BCKDHA, RNASE1, CARD19, BLID, RELT, TBC1D32, ABCC12, KCNMA1, OFD1, LSM14B, IMPG2, ABCB1, MAST3, LDLRAD1,
NTN4, COLGALT1, C9, CCDC62, DACT3, REXO5, DKK1, ULBP3, ADRB1, PNPLA5, PYGL, CRYGN, THAP6, OR56B4, GORASP1, DTWD2, TMEM44, IL4I1, GALK1, HLCS, HPCA, ISOC2, HTATIP2, SECISBP2L, BDH2,
SCN1B, ABCB5, IGFBP6, SPARC, CC2D1B, PTGER3, LRRC14B, LOXL1, XCR1, CD96, RSPO3, EEF1AKMT2, TBX21, AGO1, HSD11B2, ZIC2, TMED8, PABIR2, LRRC74A, MECOM, ITGB8, ACE, PLCXD2, CHMP4A, UCK1,
CFAP119, ARLN, TBX22, CENPV, SFXN5, ELMOD1, TNIP3, ERG28, PCIF1, FAM76A, VSTM2A, BAD, CASQ2, GARRE1, ANO6, TLCD3B, SCTR, RPUSD2, MERTK, EXPH5, MYH11, ASH1L, CTBS, GRIA4, ZNF512B,
NOD1, CSNK2A2, GSTO1, FSCN2, KLHL14, WDR90, BCAS3, RBM26, VSIG10, MSRB3, DCST1, CDKN2B, BIN1, PLA2R1, KCNT1, CPT1B, RABL6, WDR54, ANXA2R, MRS2, RXRG, TRIM63, ALOXE3, MGME1, KRTAP20-3,
GPC2, NRP1, TPM1, ELF4, SFTPC, POFUT3, KDM6B, KCNH6, FOXS1, SNX24, GPR150, DDX19B, MFSD6L, STUM, CDC42EP4, DTD2, IL27, SLC35D1, ANKRD55, PHF3, SLC29A4, VWCE, RHNO1, RAC2, ZMYND10,
RFXANK, DAPL1, SLC10A4, MAZ, MAIP1, IQCH, S100P, ZZEF1, PRSS38, C5orf63, HTR1F, TRPC3, FAM219A, NEK10, C2CD3, TTC39C, ARID1B, CYP2S1, CEP63, AK8, NDUFA12, CRLF3, TNFRSF1B, PLA2G4D, CXCL12,
SOCS1, GMFB, PSCA, TNFRSF12A, PCSK5, EML6, TRIM45, SNAP25, FXYD3, ARRDC1, ABHD8, B4GALT2, KCNK17, LYZ, ARV1, KRT26, NPHS1, ANO2, C19orf38, LPIN3, GPR137C, REST, SIRT2, DGKH, CATSPERG,
SWSAP1, LMBRD1, GDAP1, DGKZ, AMFR, GLA, GDF11, COMTD1, DNAH9, TNNI2, AXDND1, DISP2, PKP4, LAMA3, KIDINS220, CLUL1, SLC36A2, WRN, PTPN3, UNC5D, B4GALT3, PKP1, NME3, PIK3C2A, CHRNA7,
RLN3, CHURC1, ASCL5, ART4, TXNL1, ADORA1, RNF180, DNAJB8, LRRC75A, SNX14, B3GAT2, N4BP2L2, CACNB4, TEKT5, BMAL2, ANKRD13A, AUH, SWI5, C12orf43, REPS2, C15orf62, PRX, SH3BP5, TCEA1, HSPBAP1,
MARCHF4, NAT16, DAZAP2, SLC38A7, PIAS4, GNG8, DGUOK, DNMBP, NR2F1, SGCE, HERPUD2, DPH7, USP19, BHMT2, ANKS6, RBM20, GAS2, GON7, TRPM5, AMBN, PLSCR5, IZUMO3, CABP7, PUM1, TOM1,
TBC1D22B, ECHDC3, DPP9, FAM107A, GFUS, EFS, PPP2R1B, BRMS1L, NME8, LANCL1, TBC1D10A, IL31RA, POFUT4, TMEM120B, CEP78, METTL23, KIAA0513, SHCBP1, TAF11, GPX8, RSPH6A, MIER3, LSMEM2, ZMYM2, MATN1,
MIGA1, CD68, COL15A1, CLDND1, ZNF469, PSMD9, AKR7A2, HLA-DOB, ZNF804B, FAM131A, APAF1, NKIRAS1, RPE65, ZDHHC2, DAND5, KDM5C, TPD52L1, CYP26C1, PPIF, MCCC2, PKDCC, SHISA4, TMEM131, CFAP300, SCGN,
MYO18A, GASK1A, SLC4A1AP, TMEM229A, DPF1, KCTD11, CALHM3, KCTD21, MARCHF3, GPANK1, NMRAL1, CCDC38, XXYLT1, MSR1, ZNF787, CD164, LHX8, HORMAD2, TM7SF2, FAM110D, AGFG2, WBP2, ACSS1, HMGA2, TMIGD2,
TSGA10, ANKRD22, MKS1, OSGIN1, ZACN, COQ10A, ZBTB21, F11R, NOTO, RNF222, NKX6-3, MTARC2, DUS4L, CXCL3, PLEKHG4B, IPO4, SMIM29, ODAPH, KRTAP13-1, PPP2R2C, PPP1R35, LRCH3, MTMR12, CRB1, KHDRBS1,
EPS8L2, TAFA4, TREX2, AVEN, CEP135, TRMT1L, DIPK1A, FAXC, ADPRH, SEMA5B, TAMALIN, ASF1B, MORN3, BSND, RIOX2, MFSD11, PLEKHD1, SDF2L1, CCN5, ACOD1, RAD54L, TLR3, STAR, SPEF1, SPINT3,
PIK3R2, ECHS1, CFAP206, MTMR2, DSPP, CCDC167, LEMD3, ZNF451, QPCT, KLF15, ARSL, FNDC7, TWF2, SIGMAR1, KBTBD4, PRAG1, NUDT15, RNF138, NODAL, LTF, UBQLN1, IFNL1, OR2AP1, NYAP2, SPATS1,
PSMB11, MXD1, PHLDB1, HACE1, SFXN1, ADAMTS6, RB1, RAG1, UNC5CL, TMEM127, AZIN2, MLLT6, MREG, CNTRL, TMEM140, TM7SF3, UBE2O, ADAMTS16, CYB561, TTL, OGFOD2, ARHGAP5, PSMC3IP, PHF8, TEX101,
CPA2, IFNLR1, TGM7, SERINC3, MATN3, SLC35A3, PPM1N, FZD9, TSLIG3C, LGALS14, NXPE4, PSD4, CYBRD1, FAH, PSMD10, PADI3, SLC1A6, XPR1, DRD3, FAHD2A, SPACA9, ANO5, P4HA3, DENND2A, N4BP2L1,
CXCR4, SCAND1, ELK4, HMCN1, CAPRIN2, FBXO40, NUPR1, MAST1, HIBCH, MT1X, EIF2AK2, PLEKHG4, CIMIP6, PLAC8L1, HELQ, OPALIN, FANCF, CHODL, CCNYL1, ZMYM5, ADGRG2, MANSC4, COPRS, TBC1D8, TRAF4,
SLC18A2, ULK2, TIMM17B, HOXD13, JOSD1, RENBP, FDXACB1, PPP1R3E, ATXN7L3B, SOWAHB, EMILIN3, RAB22A, AIPL1, PTPRG, KCNE5, SVIP, H2BC18, SLC25A15, UQCC2, CLDN5, PROCA1, CKAP2, SLX4, HAP1, OS9,
TACR3, DYNLT3, RTN4RL2, ELL3, MSRB1, CEP97, PAFAH1B3, PCSK9, P2RX3, MMADHC, CENPX, ODF1, MACF1, KLHL25, OR9I1, VWA2, POU1F1, CD109, USF2, ADAP2, SERINC4, AP1M2, PCDHGC3, COG5, COPS9,
ACOXL, ASAH2, TRMU, HOXA9, IRAK2, TPMT, EPHX4, CLDN19, NLN, PIGB, BTBD8, ARPP21, CCDC184, OR13H1, SMIM7, RNF126, NCCRP1, SELENOK, RAB3A, THY1, SLC2A12, SAC3D1, CCDC102A, ADAMTS15, ZNF804A,
NBL1, SH3GL3, ANKRD30A, CACNA1G, LRRIQ1, FAM9A, ALKBH5, ATCAY, LARP6, FBXO33, LAT, IL13RA2, FIGLA, SLC25A42, RTL5, IL36B, VEGFA, TOR3A, FOXD3, MAP2K2, MTF2, ZNF662, SMCHD1, FPR3, CCDC185,
DOP1A, PDP2, CST7, IGFBP5, PREX2, TMEM70, BCO1, FAM110C, UBE2V2, IGF1, DNAJC5B, FER, RNF150, CFAP418, FBXL16, DCAF10, PPM1J, NHLRC1, ZFYVE26, ZNF608, FGF20, CHST8, PCCB, TSNAXIP1, F9,
RASL11A, BBX, TMEM117, KLHDC10, RAD23A, NRK, RAB23, CCDC124, ABHD12, DDI2, ATP6V0A4, COL25A1, RNF139, GLYCTK, CFAP91, TMEM160, C17orf107, KATNAL2, ACBD3, MSH5, CDK5RAP2, STAB1, SULT1E1, EHD3, RNF103,
KRT20, PDF, FRG1, CEP95, EPHA5, CIMAP2, INHBA, TNNC1, RGN, ITPKC, TBKBP1, JAML, TRIM61, SELENOH, WDR17, WNT5B, OPN5, PLPP7, OR4K13, NT5C, CFAP69, LGR5, DNM1, MMP7, PTPRU,
APC, CEP295, HJV, OR6C3, ZNF511, ZC3H12B, PARM1, TMPRSS15, CNTLN, ST8SIA3, TPH2, SFR1, OR2C3, KCNC2, GNS, SYT1, NWD2, VAV1, CAPRIN1, MAP3K19, CMTR2, CDR2, CFD, CTXN1, FUNDC1,
THUMPD2, RTL10, ROPN1L, MPP7, CASP7, SMAGP, UGCG, HOXC8, ZMIZ1, PGBDF, RSPH3, ATP8B3, CDKN1C, OR1L6, SGPP1, BTBD9, MYEOV, SLC16A4, CPT2, SPOCD1, TM6SF2, SERINC2, BHMT, MYBPC1, IZUMO4,
ILDR2, C1orf226, TTN, DBNL, SPACDR, SIRAL2, KRT74, CD244, LRATD1, DNM3, DNAJC6, RAB4B, CNGB3, TDP2, GRID2, RITA1, ABRAXAS1, AARD, YBX3, PARD6G, BCL2L13, MAP4K4, TMEM270, STRN4, HSPB9,
GATC, ABCB6, WFDC2, ABTB3, SMKR1, MDP1, MYH14, TTC12, H1-4, ZFR, RAD51AP2, DLX5, BRIP1, ALDH1A2, DNAJC10, RAB3IL1, DPYD, SLC17A4, NUFIP2, SCML2, CES4A, CACNA1I, AHSG, GNAQ, SLC27A5,
DNAAF8, ZNF624, MEMO1, AMACR, PAX4, GALM, MAPK3, SYNE3, TFAP2E, EED, LILRB5, PC, GPR15, PBK, GPR152, IGFBP4, HTRA3, SMURF2, ANKRD31, GALNT8, ANXA6, CDYL, RARA, ULBP2, OTUD1,
TKFC, CFAP92, GALNT12, PLIN3, IFT172, CTSC, CLIC1, EPS8L1, KHDRBS2, ECI1, GPT2, MANF, NHEJ1, FAM171B, SYNGR4, ZDHHC15, FHIT, ISYNA1, SLC25A43, DBT, TMEM143, TPGS2, TTC33, DKKL1, GLS2,
DPPA2, PIK3R1, SUPT7L, FBXO41, VANGL2, PLPPR1, ZGRF1, TMEM230, KCNK12, MGA, PIGS, TXNDC9, FAR2, SCG5, CHKA, KCNC1, ZNRD2, FZD8, EFR3B, DUSP26, PAK3, SERF2, CASTOR1, APEH, BMERB1,
KIF1A, NUDT16L1, TOGARAM2, RSAD1, IFT38, CREBZF, RAB15, USP33, CXCL8, REEP5, RNF26, PLA2G3, FST, C1orf105, SNX12, PIGY, OTOG, NKX6-1, MEIS1, UQCC3, STXBP5L, XRCC1, FAM78A, IL27RA, NANP,
MRM1, NRARP, FMN1, CCL24, ERMN, HNRNPLL, TEAD2, TMEM256, H1-2, CRYZL1, KRTAP4-3, FNIP2, MIF4GD, MIPEP, ALCAM, NIPAL1, TMED5, R3HDM2, NOA1, TSLIG3B, CD200R1L, LAMP5, CRX, MRPS30, CCL25,
COLEC12, ITGA4, HOXA5, HBZ, POLD4, EPHA7, PDE12, TTC9C, TMBIM4, PDS5A, PTAR1, APOBEC1, TNNI3, FBXL2, PCGF6, BCL2L15, SUPT3H, RSPRY1, FBXW9, KMT2A, MBOAT1, METTL2A, BPIFB4, ZP1, PSME2,
SAMD15, SMPDL3B, SAXO6, EPHA4, SLC38A11, DNASE1L2, F3, STAM2, ARHGEF28, COX6B2, PTGES2, CNNM2, NFKBIE, FIGNL1, CYLC2, CDADC1, TAS2R50, ZNF444, CCDC158, SARAF, ARMC6, PLK2, SH3KBP1, TRIM65, DST,
GPR137B, DCAF4L1, TJP1, BORCS5, PLD3, VIPR1, DHRS9, ARMC10, GPR12, MMP16, RIPK4, DUSP14, PEX1, RGMA, METTL5, ABHD11, SLC13A1, MID1IP1, AP3B1, TMEM229B, ERF, MTFP1, ERV3-1, UBP1, MYDGF,
EFEMP2, POU6F1, NIPA2, FRYL, ZNF232, KLHDC8A, FUCA2, IGFL4, PDE4C, DCST2, PPP1R13L, HES1, TRIM23, SFT2D2, SPNS2, C10orf62, GNG4, ZSCAN22, PRKAR2B, RIMKLA, TAP1, FTL, SLC37A1, EDAR, PTF1A,
PUM2, TSPOAP1, TYR, NPY, OR4D2, TLN2, PACS1, TPM4, LURAP1, MAP2, GALNT1, CIBAR2, HPS6, XPO4, ANKRD54, KDELR1, SUCLG1, PIN4, CXCR1, FANCM, COL24A1, EIF4E3, HIPK3, GMCL1, HOXC5,
GABRP, NR6A1, FAM177A1, IRAK3, CAPN2, C14orf93, ZNF800, SEL1L2, PAX8, CYP2U1, ZBTB39, LMOD1, NANOS3, NT5M, RASSF4, MAGEB3, ZNF286A, CCNL2, SLC52A3, SOX9, LGALS4, ENOPH1, OVGP1, TMEM252, BMF,
PARK7, MYH15, CORO6, WDSUB1, DBP, NDUFS3, DVL1, GRIN2D, COL6A1, FBXO36, PMM1, SLC27A2, CBY1, KRTAP5-9, MATCAP2, GAS1, SNRPA, KCNE3, FTCD, HOXD8, SPAG4, SLC47A1, CSF3R, HES3, EID2,
SLC60A2, ANKRD10, SIX1, WHRN, TEDC2, UQCC6, MPZL1, PTDSS1, EME2, PLPP3, DSCC1, ARSI, RTKN2, HOXD11, IL1RAPL2, SPIRE2, MKKS, ASB6, CEP57L1, JUND, TCEAL4, USP6, AFG1L, SLC60A1, CCDC160,
SV2C, ITGA6, SLC14A1, NKX2-3, BEST4, SLX4IP, NISCH, TOR1AIP2, HOXD9, TLCD1, IRX6, TBC1D10C, PHF13, ART3, STPG2, SFXN2, IL22RA1, DUOXA2, NDEL1, SLC6A8, OR4C13, TNMD, H2AC11, ZNF653, SORT1,
RGS14, ALDH6A1, TMPRSS13, USP51, ATP23, PGRMC1, SNURF, RRAGB, GLI1, STX3, DBF4B, CRB2

Gene set: ISHIKAWAHERAKLIO02ER
Endometrial Carcinoma cell line (Cancer Dependency Map)
Link: https://depmap.org/portal/cell_line/ACH-000961
